microRNA set: ARF5
Species: Homo sapiens
Database: miEAA, NPInter mature

microRNAs (45):
- hsa-miR-10b-3p
- hsa-miR-1227-3p
- hsa-miR-1247-5p
- hsa-miR-125a-3p
- hsa-miR-137-3p
- hsa-miR-140-3p
- hsa-miR-148a-3p
- hsa-miR-150-3p
- hsa-miR-1825
- hsa-miR-188-3p
- hsa-miR-1912-3p
- hsa-miR-192-3p
- hsa-miR-214-3p
- hsa-miR-24-2-5p
- hsa-miR-29a-3p
- hsa-miR-29b-2-5p
- hsa-miR-29c-3p
- hsa-miR-3120-3p
- hsa-miR-3155a
- hsa-miR-328-3p
- hsa-miR-339-3p
- hsa-miR-4268
- hsa-miR-4290
- hsa-miR-4291
- hsa-miR-4330
- hsa-miR-484
- hsa-miR-490-3p
- hsa-miR-497-3p
- hsa-miR-504-5p
- hsa-miR-513a-3p
- hsa-miR-513c-5p
- hsa-miR-514b-3p
- hsa-miR-516b-3p
- hsa-miR-518c-3p
- hsa-miR-545-3p
- hsa-miR-548p
- hsa-miR-556-3p
- hsa-miR-587
- hsa-miR-615-3p
- hsa-miR-663b
- hsa-miR-671-3p
- hsa-miR-761
- hsa-miR-888-3p
- hsa-miR-922
- hsa-miR-940
